Organism: Mus musculus
Source: singleCellBase
Tissue: NA

Markers, PMID 33298926 (2):
- Fap (fibroblast activation protein)
- Thy1 (thymus cell antigen 1, theta)

Cell type: Mesenchymal cells, NA
Papers: TGFbeta-blockade uncovers stromal plasticity in tumors by revealing the existence of a subset of interferon-licensed fibroblasts
